# PMC12246741-MIRNA-14-1-49_SD1.pdf-6-SOX21-AS1_SOX21

Organism: Homo sapiens
Source: Harmonizome dataset Rummagene Transcription Factor Associations 2026
Set type: transcription factor
Association: gene-transcription factor associations from automated text-mining of biomedical literature
Measurement: association by text-mining

Genes (22):
LBP MAGEA11 EDIL3 LIN28B PITX3 NOL4 CD24 PLEKHS1 VGLL2 UGT8 GRM7 DEFB1 TRIM49C EGFL6 SFTPC HAPLN1 GNB3 SACK1E KCNJ18 MUC4 QRFPR TFAP2B

Study: PMC12246741
